miR-964-5p
Drosophila melanogaster, TargetScan Fly 7.2

Method: predicted from conserved seed matches in 3' UTRs; 8mer sites are usually the strongest, then 7mer-m8 and 7mer-A1

Predicted targets whose best site is 7mer-a1 (67):
Cyp6a18, RYBP, Vha16-1, CG5902, Mhc, l(3)neo38, SK, CG45075, FBXO11, MagR, CG4497, yem, tun, MESK2, Syx7, CG7990, pns, Dyb, chb, CG9727, Tpst, CG15803, tai, CG17104, pnt,
CG31176, Ance-3, CG42540, fs(1)K10, RasGAP1, CG8861, Nak, Rdl, Syp, CG6329, aqz, mei-P26, CG15465, CG34384, Bsg, bbc, atos, loaf, CG46320, Vps4, Hip14, Optix, Nep4, CG30083, akirin,
CG46280, mamo, Kr-h1, pain, CG31224, rg, btsz, Gsc, cic, CG32432, CG12998, sif, CG2924, Hsc70-4, Ptpmeg, Shab, GramD1B

Predicted targets whose best site is 7mer-m8 (56):
- Adar (Adenosine deaminase acting on RNA)
- Als2 (Amyotrophic lateral sclerosis 2)
- Cam (Calmodulin)
- CanA-14F (Calcineurin A at 14F)
- Cdep (Chondrocyte-derived ezrin-like domain containing protein)
- Cf2 (Chorion factor 2)
- CG11438 (uncharacterized protein)
- CG11583 (uncharacterized protein)
- CG12581 (uncharacterized protein)
- CG16779 (uncharacterized protein)
- CG18542 (uncharacterized protein)
- CG32939 (uncharacterized protein)
- CG33521 (uncharacterized protein)
- CG3420 (uncharacterized protein)
- CG34219 (uncharacterized protein)
- CG34355 (uncharacterized protein)
- CG42296 (uncharacterized protein)
- CG42324 (uncharacterized protein)
- CG46310 (uncharacterized protein)
- CG46315 (uncharacterized protein)
- CG5466 (uncharacterized protein)
- CG5498 (uncharacterized protein)
- CG6195 (uncharacterized protein)
- CG6424 (uncharacterized protein)
- CG8944 (uncharacterized protein)
- Cngl (Cyclic nucleotide-gated ion channel-like)
- Corin (corin)
- drn (doctor no)
- Frq1 (Frequenin 1)
- GstS1 (Glutathione S transferase S1)
- ImpE1 (Ecdysone-inducible gene E1)
- inv (invected)
- Inx3 (Innexin 3)
- Irk1 (Inwardly rectifying potassium channel 1)
- Iswi (Imitation SWI)
- jvl (javelin-like)
- Khc-73 (Kinesin heavy chain 73)
- lms (lateral muscles scarcer)
- mav (maverick)
- Mct1 (Monocarboxylate transporter 1)
- Men-b (Malic enzyme b)
- osp (outspread)
- p (pink)
- Pp2A-29B (Protein phosphatase 2A at 29B)
- PTP-ER (Protein tyrosine phosphatase-ERK/Enhancer of Ras1)
- Rab10 (Rab10)
- Shrm (Shroom)
- side (sidestep)
- sog (short gastrulation)
- Ssdp (Sequence-specific single-stranded DNA-binding protein)
- stnA (stoned A)
- swm (second mitotic wave missing)
- trx (trithorax)
- Unr (Upstream of N-ras)
- VAChT (Vesicular acetylcholine transporter)
- zyd (zydeco)

Predicted targets whose best site is 8mer (67):
- Ace (Acetylcholine esterase)
- Ack-like (Activated Cdc42 kinase-like)
- AMPKalpha (AMP-activated protein kinase alpha subunit)
- CadN (Cadherin-N)
- Camta (Calmodulin-binding transcription activator)
- CG10555 (uncharacterized protein)
- CG13506 (uncharacterized protein)
- CG13685 (uncharacterized protein)
- CG13743 (uncharacterized protein)
- CG13907 (uncharacterized protein)
- CG14024 (uncharacterized protein)
- CG14229 (uncharacterized protein)
- CG14985 (uncharacterized protein)
- CG15111 (uncharacterized protein)
- CG30222 (uncharacterized protein)
- CG31064 (uncharacterized protein)
- CG3355 (uncharacterized protein)
- CG3558 (uncharacterized protein)
- CG43066 (uncharacterized protein)
- cpa (capping protein alpha)
- dock (dreadlocks)
- Dp1 (Dodeca-satellite-binding protein 1)
- Dys (Dystrophin)
- EcR (Ecdysone receptor)
- eloF (elongase F)
- EndoA (Endophilin A)
- gprs (gprs)
- Gycbeta100B (Guanylyl cyclase beta-subunit at 100B)
- ltl (larval translucida)
- lute (lute)
- Mkp3 (Mitogen-activated protein kinase phosphatase 3)
- Mlc-c (Myosin light chain cytoplasmic)
- mtd (mustard)
- Nct (Nicastrin)
- Nopp140 (Nopp140)
- Oatp33Eb (Organic anion transporting polypeptide 33Eb)
- Osbp (Oxysterol binding protein)
- ox (oxen)
- Pi3K21B (Pi3K21B)
- PIP5K59B (Phosphatidylinositol 4-phosphate 5-kinase 59B)
- Pli (Pellino)
- put (punt)
- Rab9 (Rab9)
- Rbp6 (RNA-binding protein 6)
- retn (retained)
- Rgl (Ral guanine nucleotide dissociation stimulator-like)
- RhoGDI (RhoGDI)
- Rilpl (Rab interacting lysosomal protein like)
- Rrp5 (Ribosomal RNA Processing 5)
- S6kII (Ribosomal protein S6 kinase II)
- SCCRO (Squamous cell carcinoma-related oncogene)
- Sec8 (Secretory 8)
- Shal (Shaker cognate l)
- sktl (skittles)
- slim (scruin like at the midline)
- smg (smaug)
- Snrk (SNF related kinase)
- Spn (Spinophilin)
- stet (stem cell tumor)
- stol (stolid)
- stumps (stumps)
- Su(var)2-HP2 (Su(var)2-HP2)
- tamo (tamo)
- toc (toucan)
- Usp32 (Ubiquitin specific protease 32)
- wgn (wengen)
- yki (yorkie)
